Organism: Homo sapiens
Source: Enrichr library DisGeNET
Set type: genes associated with a disease
Resource: https://www.disgenet.org

Genes (10):
HEATR3, SYT1, CD38, SSX2, SSX2B, PAEP, MUC4, ELF3, SSX1, SS18

Set: Synovial sarcoma, biphasic
